GSK993273A
Homo sapiens, Probes & Drugs

Targets (11):
- MAP2K1 (mitogen-activated protein kinase kinase 1): inhibitor; biochemical pActivity 5.76
- CLK1 (CDC like kinase 1): inhibitor; biochemical pActivity 5.96
- CHUK (component of inhibitor of nuclear factor kappa B kinase complex): biochemical pActivity 6.1
- ACAD11 (acyl-CoA dehydrogenase family member 11): inhibitor; biochemical pActivity 5.98
- BMP2K (BMP2 inducible kinase): inhibitor; biochemical pActivity 5.7
- CLK4 (CDC like kinase 4): inhibitor; biochemical pActivity 5.84
- PIK3CD (phosphatidylinositol-4,5-bisphosphate 3-kinase catalytic subunit delta): inhibitor; biochemical pActivity 6.74
- IKBKB (inhibitor of nuclear factor kappa B kinase subunit beta): biochemical pActivity 6.8
- RIOK2 (RIO kinase 2): inhibitor; biochemical pActivity 5.78
- PIP4K2C (phosphatidylinositol-5-phosphate 4-kinase type 2 gamma): inhibitor; biochemical pActivity 6.32
- AAK1 (AP2 associated kinase 1): inhibitor; biochemical pActivity 5.72
